hsa-miR-4648
Homo sapiens, Harmonizome dataset TargetScan Predicted Conserved microRNA Targets

Link: http://www.targetscan.org/cgi-bin/targetscan/vert_70/targetscan.cgi?mirg=hsa-miR-4648
Set type: microRNA
Association: target gene-microRNA associations predicted using conserved miRNA seed sequences
Measurement: association by computational motif search

Genes (105):
- SLC9A2 (solute carrier family 9 member A2)
- BOLL (boule RNA binding protein)
- YWHAZ (tyrosine 3-monooxygenase/tryptophan 5-monooxygenase activation protein zeta)
- TNPO3 (transportin 3)
- CD164 (CD164 molecule)
- GRM8 (glutamate metabotropic receptor 8)
- R3HDM2 (R3H domain containing 2)
- DDX46 (DEAD-box helicase 46)
- CDC6 (cell division cycle 6)
- SEPTIN3 (septin 3)
- ERAP1 (endoplasmic reticulum aminopeptidase 1)
- ENC1 (ectodermal-neural cortex 1)
- USP37 (ubiquitin specific peptidase 37)
- SERINC1 (serine incorporator 1)
- GMEB1 (glucocorticoid modulatory element binding protein 1)
- CCNY (cyclin Y)
- TRPM3 (transient receptor potential cation channel subfamily M member 3)
- LZTR1 (leucine zipper like post translational regulator 1)
- ZNF76 (zinc finger protein 76)
- KIF1C (kinesin family member 1C)
- HPCAL4 (hippocalcin like 4)
- ARHGAP32 (Rho GTPase activating protein 32)
- EDA (ectodysplasin A)
- CCNJL (cyclin J like)
- USP15 (ubiquitin specific peptidase 15)
- VAT1 (vesicle amine transport 1)
- TIGIT (T cell immunoreceptor with Ig and ITIM domains)
- CHTF8 (chromosome transmission fidelity factor 8)
- TBL1XR1 (TBL1X/Y related 1)
- VPS54 (VPS54 subunit of GARP complex)
- KDM6B (lysine demethylase 6B)
- WTAP (WT1 associated protein)
- PLEKHG2 (pleckstrin homology and RhoGEF domain containing G2)
- TMEM106B (transmembrane protein 106B)
- CACNA1C (calcium voltage-gated channel subunit alpha1 C)
- KMT2D (lysine methyltransferase 2D)
- DTX1 (deltex E3 ubiquitin ligase 1)
- PAXBP1 (PAX3 and PAX7 binding protein 1)
- RETREG2 (reticulophagy regulator family member 2)
- DTX3L (deltex E3 ubiquitin ligase 3L)
- ELAVL1 (ELAV like RNA binding protein 1)
- SLC30A7 (solute carrier family 30 member 7)
- TRAK1 (trafficking kinesin protein 1)
- NOVA1 (NOVA alternative splicing regulator 1)
- LRFN1 (leucine rich repeat and fibronectin type III domain containing 1)
- APLN (apelin)
- ROBO2 (roundabout guidance receptor 2)
- UBE2H (ubiquitin conjugating enzyme E2 H)
- CENPP (centromere protein P)
- UST (uronyl 2-sulfotransferase)
- UBE2M (ubiquitin conjugating enzyme E2 M)
- RNF41 (ring finger protein 41)
- UBE3D (ubiquitin protein ligase E3D)
- ADCYAP1R1 (ADCYAP receptor type I)
- PTP4A1 (protein tyrosine phosphatase 4A1)
- AAK1 (AP2 associated kinase 1)
- RABL3 (RAB, member of RAS oncogene family like 3)
- MYO19 (myosin XIX)
- COXFA4L2 (cytochrome c oxidase hypoxia associated subunit FA4L2)
- LMX1B (LIM homeobox transcription factor 1 beta)
- IRGQ (immunity related GTPase Q)
- NOLC1 (nucleolar and coiled-body phosphoprotein 1)
- DCLK1 (doublecortin like kinase 1)
- PARVA (parvin alpha)
- KRI1 (KRI1 homolog)
- MOGS (mannosyl-oligosaccharide glucosidase)
- ZNF740 (zinc finger protein 740)
- GRIK3 (glutamate ionotropic receptor kainate type subunit 3)
- GPA33 (glycoprotein A33)
- STARD10 (StAR related lipid transfer domain containing 10)
- FRMD4A (FERM domain containing 4A)
- GMEB2 (glucocorticoid modulatory element binding protein 2)
- UNC5D (unc-5 netrin receptor D)
- LIN28A (lin-28 RNA binding posttranscriptional regulator A)
- ODAD3 (outer dynein arm docking complex subunit 3)
- SHROOM4 (shroom family member 4)
- FGF7 (fibroblast growth factor 7)
- ZNF664 (zinc finger protein 664)
- HNRNPU (heterogeneous nuclear ribonucleoprotein U)
- MNT (MAX network transcriptional repressor)
- PKLR (pyruvate kinase L/R)
- CACNG8 (calcium voltage-gated channel auxiliary subunit gamma 8)
- SLC5A3 (solute carrier family 5 member 3)
- MPIG6B (megakaryocyte and platelet inhibitory receptor G6b)
- CNP (2',3'-cyclic nucleotide 3' phosphodiesterase)
- SMIM43 (small integral membrane protein 43)
- DCAF17 (DDB1 and CUL4 associated factor 17)
- LIMD2 (LIM domain containing 2)
- UBXN10 (UBX domain protein 10)
- TMEM151B (transmembrane protein 151B)
- NUDT4 (nudix hydrolase 4)
- POU2AF1 (POU class 2 homeobox associating factor 1)
- FLT1 (fms related receptor tyrosine kinase 1)
- TRMT9B (tRNA methyltransferase 9B (putative))
- IGLON5 (IgLON family member 5)
- IGF1R (insulin like growth factor 1 receptor)
- MEF2D (myocyte enhancer factor 2D)
- GFRA1 (GDNF family receptor alpha 1)
- EPHA7 (EPH receptor A7)
- RLIM (ring finger protein, LIM domain interacting)
- GALNT10 (polypeptide N-acetylgalactosaminyltransferase 10)
- GRIP2 (glutamate receptor interacting protein 2)
- CCDC97 (coiled-coil domain containing 97)
- NFIA (nuclear factor I A)
- ST7L (suppression of tumorigenicity 7 like)
